plasminogen activation (GO:0031639)
Mus musculus, miEAA, GO Annotations indirect mature

microRNAs (20):
- mmu-miR-1192
- mmu-miR-149-5p
- mmu-miR-17-5p
- mmu-miR-298-5p
- mmu-miR-329-3p
- mmu-miR-340-5p
- mmu-miR-344d-3p
- mmu-miR-344e-3p
- mmu-miR-362-3p
- mmu-miR-362-5p
- mmu-miR-410-3p
- mmu-miR-466f-3p
- mmu-miR-466i-3p
- mmu-miR-466m-3p
- mmu-miR-466o-3p
- mmu-miR-495-3p
- mmu-miR-543-3p
- mmu-miR-758-3p
- mmu-miR-759
- mmu-miR-9-5p
